microRNA set: EPO
Species: Homo sapiens
Database: miEAA, miRTarBase mature

microRNAs (1):
hsa-miR-125b-5p
